# CARCINOMA OF VULVA

Organism: Homo sapiens
Source: DisGeNET, all sources
Class: Neoplastic Process

Score 0.1 to 0.3 (1):
- TP53 (tumor protein p53)

Score below 0.1, mostly text-mined (71):
CDKN2A LINC01191 EGFR H3P10 PTGS2 SMUG1 CD274 FBXW7 PDXP ABO CCND1 BCL2 CA9 CA12 CASP3 CCNB1 CD1A CD44 CDK1 CHEK1 CLDN3 CLDN7 CYP2D6 DCN GNB3
GSTM1 GSTM2 HBG2 IL1A IL1B IL1RN IL2 JUP KIT KRT19 LTA MDM2 MLH1 MSH2 NOS3 PTEN RB1 ROCK1 RPE65 S100A1 S100A9 S100B THBS1 SEC62 CLDN5
TNF CRISP2 UVRAG WRN TP63 CLDN1 CD83 CDK2AP2 SUB1 CKAP4 RPP14 LAMTOR2 ICOS SF3B6 SPZ1 PLXDC2 PRSS55 MIR17 MIR223 MIR3147 H3P8

UMLS: C0677055
